Organism: Bos taurus
Source: Gene Ontology annotations
Aspect: biological process
Evidence codes: IEA electronic annotation; ISS sequence or structural similarity

Genes annotated directly (2):
- NOG (noggin): involved in, IEA
- PPP3CA (protein phosphatase 3 catalytic subunit alpha): involved in, ISS

Further genes annotated to more specific terms (1):
RET

GO term: positive regulation of glomerulus development
Any process that increases the rate, frequency or extent of glomerulus development, the progression of the glomerulus over time from its initial formation until its mature state. The glomerulus is a capillary tuft surrounded by Bowman's capsule in nephrons of the vertebrate kidney.
Identifier: GO:0090193
Parent terms: is a positive regulation of kidney development; is a regulation of glomerulus development
Regulates: positively regulates glomerulus development
Child terms with annotated genes: positive regulation of metanephric glomerulus development (1)
